parasegment 7
Drosophila melanogaster, Alliance of Genome Resources curated wild-type expression

Embryonic metameric unit comprising the posterior compartment of abdominal segment 1 and the anterior compartment of abdominal segment 2.

Identifier: FBbt:00000145
Parent terms: is a parasegment
Child terms with annotated genes: abdominal segment 1 posterior compartment (1); abdominal segment 2 anterior compartment (1)

Genes expressed here (10):
- abd-A (abdominal A): (embryonic stage 16, immunohistochemistry) PMID:1979297; (embryonic stage 10, in situ reporter) PMID:10644409; 47 more
- shn (schnurri): (embryonic stage 14, RNA in situ) PMID:7774017
- Antp (Antennapedia): (embryonic stage 11, in situ reporter) PMID:7907545
- lab (labial): (embryonic stage 14, immunohistochemistry) PMID:1983114; (embryonic stage 16, immunohistochemistry) PMID:1983114; 3 more
- eve (even skipped): (embryonic stage 9, immunohistochemistry) PMID:2877745; (embryonic stage 9, immunohistochemistry) PMID:2884106; 35 more
- pdm2 (POU domain protein 2): (embryonic stage 5, RNA in situ) PMID:1685891; (embryonic stage 5, transcript expression) PMID:1685891
- FoxK (Forkhead box K): (embryonic stage 16, RNA in situ) PMID:19075113
- dpp (decapentaplegic): (embryonic stage 14, in situ reporter) PMID:10934014; (embryonic stage 12, protein expression) PMID:7915199; 8 more
- nub (nubbin): (embryonic stage 5, RNA in situ) PMID:1685891
- Ubx (Ultrabithorax): (embryonic stage 13, immunohistochemistry) PMID:2573526; (embryonic stage 12, in situ reporter) PMID:1687458; 35 more

Further genes annotated to more specific terms (2):
- CdGAPr (Cd GTPase activating protein-related)
- T48 (Transcript 48)
